# regulation of snRNA pseudouridine synthesis

Organism: Saccharomyces cerevisiae S288C
Source: Gene Ontology annotations
Aspect: biological process
Evidence codes: IEA electronic annotation; IGI genetic interaction; IMP mutant phenotype

Any process that modulates the frequency, rate or extent of snRNA pseudouridine synthesis.

Genes annotated directly (2):
- TOR1 (phosphatidylinositol kinase-related protein kinase TOR1): involved in, IGI with TOR2 PMID:27268497; IEA
- TOR2 (phosphatidylinositol kinase-related protein kinase TOR2): involved in, IMP PMID:27268497; IEA

Identifier: GO:1905356
Parent terms: is a regulation of RNA metabolic process
Regulates: regulates snRNA pseudouridine synthesis
